GO term: 3'-UTR-mediated mRNA destabilization
Species: Saccharomyces cerevisiae S288C
Database: Gene Ontology annotations
Description: An mRNA destabilization process in which one or more RNA-binding proteins associate with the 3'-untranslated region (UTR) of an mRNA.
Identifier: GO:0061158
Parent terms: is a mRNA destabilization
Aspect: biological process
Evidence codes: IDA direct assay; IGI genetic interaction; IMP mutant phenotype

Genes annotated directly (2):
- NGR1 (Ngr1p): involved in, IDA PMID:14570877; IMP PMID:14570877
- MRN1 (Mrn1p): involved in, IGI with NAB6 (part of cellular response to cell wall damage) PMID:36862555; IMP (part of cellular response to cell wall damage) PMID:36862555
